Organism: Homo sapiens
Source: DGIdb

Targets (10):
- SCN10A (sodium voltage-gated channel alpha subunit 10): blocker; ChEMBL
- SCN11A (sodium voltage-gated channel alpha subunit 11): blocker; ChEMBL
- SCN1A (sodium voltage-gated channel alpha subunit 1): blocker; ChEMBL
- SCN2A (sodium voltage-gated channel alpha subunit 2): blocker; ChEMBL
- SCN3A (sodium voltage-gated channel alpha subunit 3): blocker; ChEMBL
- SCN4A (sodium voltage-gated channel alpha subunit 4): blocker; ChEMBL
- SCN5A (sodium voltage-gated channel alpha subunit 5): blocker; ChEMBL
- SCN7A (sodium voltage-gated channel alpha subunit 7): blocker; ChEMBL
- SCN8A (sodium voltage-gated channel alpha subunit 8): blocker; ChEMBL
- SCN9A (sodium voltage-gated channel alpha subunit 9): blocker; ChEMBL

Compound: MERETHOXYLLINE PROCAINE
